MID1 (Homo sapiens): relations recorded in curated interaction databases

MID1 interacts with ANXA2 (BioGRID) [PMID 18172692]; AR (BioGRID) [PMID 24913494]; ATG101 (BioGRID) [PMID 34502089]; ATP6V1F (BioGRID) [PMID 35271311]; BAP1 (BioGRID) [PMID 35446349]; BYSL (IntAct/BioGRID) [PMID 25416956, 31515488]; CDC37 (IntAct/BioGRID) [PMID 32296183]; CDKN2AIP (BioGRID) [PMID 33961781]; CFTR (IntAct) [PMID 36012204]; CRY2 (IntAct/BioGRID) [PMID 32296183]; CUL3 (BioGRID) [PMID 35563538]; DDRGK1 (BioGRID) [PMID 32807901]; DISC1 (IntAct) [PMID 31413325]; DYRK4 (IntAct/BioGRID) [PMID 25416956]; EEF1A1 (BioGRID) [PMID 18172692]; EFL1 (BioGRID) [PMID 26344197]; EHHADH (IntAct/BioGRID) [PMID 25416956, 31515488, 32296183]; EIF1AD (BioGRID) [PMID 33961781]; ELAVL1 (BioGRID) [PMID 19322201]; ELOA (IntAct/BioGRID) [PMID 32296183]; EPHB6 (IntAct/BioGRID) [PMID 35384245]; EPN2 (IntAct/BioGRID) [PMID 32296183]; EPN3 (IntAct/BioGRID) [PMID 26186194, 28514442, 32296183, 33961781]; ESR2 (BioGRID) [PMID 29509190]; FAM167A (IntAct/BioGRID) [PMID 28514442, 33961781].
MID1 interacts with FAM50B (IntAct/BioGRID) [PMID 32296183]; FKBP1A (IntAct/BioGRID) [PMID 25416956, 32296183]; FSD2 (BioGRID) [PMID 33961781]; GMCL1 (IntAct/BioGRID) [PMID 25416956, 25910212, 31515488, 32296183]; GMNN (IntAct/BioGRID) [PMID 28514442, 33961781]; GSTT1 (IntAct/BioGRID) [PMID 28514442, 33961781]; GTF3C4 (BioGRID) [PMID 33961781]; HMG20B (BioGRID) [PMID 28760657]; HNF4A (BIND) [PMID 14988562]; HSP90AA1 (BioGRID) [PMID 18172692]; HTT (BioGRID) [PMID 23443539]; IFNAR2 (BioGRID) [PMID 35794827]; IGBP1 (IntAct/BioGRID/HPRD) [PMID 11371618, 11685209, 11806752, 16434393, 20092282, 21454489 and 9 more]; IL6R (IntAct/BioGRID) [PMID 28514442, 33961781]; IRF3 (BioGRID) [PMID 33513265]; IRF8 (IntAct/BioGRID) [PMID 21903422]; KIF14 (BioGRID) [PMID 31586073]; KIF9 (IntAct/BioGRID) [PMID 32296183]; LNX1 (BioGRID) [PMID 29121065]; LRRC4 (IntAct/BioGRID) [PMID 28514442]; LRRK2 (IntAct) [PMID 31046837]; MEOX1 (IntAct/BioGRID) [PMID 25416956, 25910212, 31515488]; MID1IP1 (BioGRID/HPRD) [PMID 15070402, 33961781]; MID2 (IntAct/BioGRID/HPRD) [PMID 11331580, 11806752, 16434393, 25416956, 25910212, 26748699 and 2 more]; MLLT6 (IntAct/BioGRID) [PMID 28514442, 33961781].
MID1 interacts with N4BP1 (IntAct/BioGRID) [PMID 32296183]; NPM1 (BioGRID) [PMID 18172692]; NQO1 (BioGRID) [PMID 33961781]; OTUB2 (IntAct/BioGRID) [PMID 25416956]; PAX6 (BioGRID) [PMID 27555585]; PDE4B (BioGRID) [PMID 34039624]; PDLIM5 (BioGRID) [PMID 32737199]; PKN1 (IntAct/BioGRID) [PMID 25416956]; PNKP (BioGRID) [PMID 22939629]; PPM1A (BioGRID) [PMID 35909127]; PPP2CA (BioGRID) [PMID 20092282, 22613722, 25207814]; PPP2CB (HPRD) [PMID 11371618]; PPP2R1A (BioGRID) [PMID 19818709, 29062069]; PPP4C (BioGRID) [PMID 33961781]; PSMA1 (BioGRID) [PMID 26748699]; PSMA6 (BioGRID) [PMID 26748699]; PSMB1 (BioGRID) [PMID 26748699]; PSMB4 (BioGRID) [PMID 26748699]; PSMB5 (BioGRID) [PMID 26748699]; PSMB6 (BioGRID) [PMID 26748699]; PSMC1 (BioGRID) [PMID 26748699]; PSMC2 (BioGRID) [PMID 26748699]; PSMC6 (BioGRID) [PMID 26748699]; PSMD14 (BioGRID) [PMID 26748699]; PSMD2 (BioGRID) [PMID 26748699].
MID1 interacts with PSMD3 (BioGRID) [PMID 26748699]; PSMD7 (BioGRID) [PMID 26748699]; PTCD2 (IntAct/BioGRID) [PMID 32296183]; PTPA (BioGRID) [PMID 15057556, 17438131, 25207814]; PTPN1 (BioGRID) [PMID 34434118]; RACK1 (BioGRID) [PMID 18172692]; RARA (BioGRID) [PMID 18172692]; RIC8A (BioGRID) [PMID 34039624]; RPS3 (BioGRID) [PMID 18172692]; RPS8 (BioGRID) [PMID 18172692]; SAR1B (BioGRID) [PMID 33961781]; SHFL (BioGRID) [PMID 33961781]; SPAG5 (BioGRID) [PMID 26748699]; STBD1 (IntAct/BioGRID) [PMID 26186194, 28514442, 33961781]; STK36 (BioGRID) [PMID 25278022]; STT3B (BioGRID) [PMID 35271311]; SYCE1 (BioGRID) [PMID 33961781]; TCEANC (IntAct/BioGRID) [PMID 25416956]; TLDC2 (BioGRID) [PMID 33961781]; TRIM27 (IntAct) [PMID 22829933]; TRIM67 (BioGRID) [PMID 36215168]; TUBA1B (BioGRID) [PMID 26748699]; TUBA8 (BioGRID) [PMID 25416956, 32296183]; TUBB (BioGRID) [PMID 26748699]; TUBB4B (BioGRID) [PMID 26748699].
MID1 interacts with UBC (BioGRID) [PMID 11685209]; UBE2D1 (IntAct/BioGRID) [PMID 19549727, 21143188, 21296087, 25207814, 25278022, 25416956 and 2 more]; UBE2D2 (IntAct/BioGRID) [PMID 19549727, 21143188, 22613722, 25207814, 25278022, 32296183]; UBE2D3 (IntAct/BioGRID) [PMID 19549727, 21143188, 22613722, 25207814, 25278022, 25416956 and 3 more]; UBE2D4 (IntAct/BioGRID) [PMID 19549727, 21143188, 32296183]; UBE2E1 (IntAct/BioGRID) [PMID 19549727, 21143188, 25207814]; UBE2E2 (IntAct/BioGRID) [PMID 19549727, 21143188, 21516116, 25416956, 31515488, 32296183]; UBE2E3 (IntAct/BioGRID) [PMID 19549727, 21143188, 25416956, 31515488, 32296183]; UBE2K (IntAct/BioGRID) [PMID 19549727, 32296183]; UBE2L3 (IntAct/BioGRID) [PMID 19549727, 32296183]; UBE2L6 (IntAct/BioGRID) [PMID 32296183]; UBE2N (IntAct/BioGRID) [PMID 19549727, 21143188]; UBE2V1 (IntAct/BioGRID) [PMID 19549727]; UBE2W (IntAct/BioGRID) [PMID 19549727]; UBTD1 (IntAct/BioGRID) [PMID 25416956, 32296183]; VIRMA (BioGRID) [PMID 29507755]; ZBTB42 (IntAct/BioGRID) [PMID 28514442, 33961781]; ZFYVE1 (IntAct/BioGRID) [PMID 28514442, 33961781]; ZNF598 (BioGRID) [PMID 28685749]; ZNF618 (IntAct/BioGRID) [PMID 32296183]; ZNF784 (BioGRID) [PMID 33961781].
MID1 is in a complex with IGBP1 (CORUM) [PMID 24484909]; PPP2CA (CORUM) [PMID 24484909].